Relations of Homo sapiens TULP3 in curated interaction databases, through Pathway Commons

TULP3 interacts with AAMP (BioGRID) [PMID 33187986]; AASDHPPT (BioGRID) [PMID 33187986]; ABHD10 (BioGRID) [PMID 33187986]; ACBD3 (BioGRID) [PMID 33187986]; ACBD6 (BioGRID) [PMID 33961781]; ACE2 (BioGRID) [PMID 34709727]; ACTN2 (IntAct/BioGRID) [PMID 23414517]; ADSL (BioGRID) [PMID 33187986]; AGK (BioGRID) [PMID 33187986]; AHCYL1 (BioGRID) [PMID 33187986]; AKAP8L (BioGRID) [PMID 33187986]; AKAP9 (IntAct/BioGRID) [PMID 23414517]; AKT1S1 (BioGRID) [PMID 33187986, 33961781]; ALG13 (BioGRID) [PMID 33187986]; AMPD2 (BioGRID) [PMID 33187986]; ANAPC7 (BioGRID) [PMID 33187986]; ANKHD1 (IntAct/BioGRID) [PMID 28514442, 33961781]; ANKRD1 (IntAct/BioGRID) [PMID 23414517]; ANKRD52 (BioGRID) [PMID 33187986]; ANKRD54 (IntAct/BioGRID) [PMID 25416956, 28514442, 31515488, 32296183, 33187986, 33961781 and 1 more]; ANP32B (BioGRID) [PMID 33187986]; AP2A2 (BioGRID) [PMID 33187986]; AP3M2 (BioGRID) [PMID 33187986]; ARF6 (BioGRID) [PMID 34079125]; ARHGAP21 (IntAct/BioGRID) [PMID 23414517].
TULP3 interacts with ARHGEF2 (BioGRID) [PMID 33187986]; ARIH1 (IntAct/BioGRID) [PMID 28514442, 33187986, 33961781]; ARIH2 (IntAct/BioGRID) [PMID 28514442, 33187986, 33961781]; ARMCX2 (IntAct/BioGRID) [PMID 23414517]; ARRB2 (BioGRID) [PMID 33187986]; ASAP3 (BioGRID) [PMID 33187986]; ASCC2 (BioGRID) [PMID 33187986]; ATP2A1 (IntAct/BioGRID) [PMID 23414517]; BACH2 (IntAct/BioGRID) [PMID 28514442, 32296183, 33187986, 33961781]; BCCIP (BioGRID) [PMID 33187986]; BCR (IntAct/BioGRID) [PMID 28514442, 33187986, 33961781]; BEND3 (BioGRID) [PMID 33187986]; BIRC2 (BioGRID) [PMID 33961781]; BIRC6 (BioGRID) [PMID 33187986]; BLK (BioGRID) [PMID 33187986]; BOC (IntAct/BioGRID) [PMID 23414517]; BRMS1L (IntAct/BioGRID) [PMID 23414517]; BTBD1 (IntAct/BioGRID) [PMID 23414517]; BYSL (BioGRID) [PMID 33187986]; C11orf52 (BioGRID) [PMID 34079125]; CAV1 (BioGRID) [PMID 34079125]; CAV3 (IntAct/BioGRID) [PMID 28514442, 33961781]; CBL (BioGRID) [PMID 33187986]; CCDC6 (BioGRID) [PMID 32062451]; CCNB1 (IntAct/BioGRID) [PMID 23414517].
TULP3 interacts with CDC23 (BioGRID) [PMID 33187986]; CDK5 (BioGRID) [PMID 33187986]; CDK9 (BioGRID) [PMID 33187986]; CFTR (IntAct) [PMID 36012204]; CGNL1 (BioGRID) [PMID 33187986]; CHD2 (IntAct/BioGRID) [PMID 23414517]; CHD9 (BioGRID) [PMID 33187986]; CLIP4 (IntAct/BioGRID) [PMID 23414517]; COPS2 (BioGRID) [PMID 33187986]; COPS3 (BioGRID) [PMID 33187986]; COPS5 (BioGRID) [PMID 33187986]; COPS6 (BioGRID) [PMID 33187986]; COPS7B (BioGRID) [PMID 33187986]; CSNK1E (BioGRID) [PMID 33187986]; CSNK2A2 (BioGRID) [PMID 33187986]; CSNK2B (BioGRID) [PMID 33187986]; CTBP2 (BioGRID) [PMID 33187986]; CTDSPL (IntAct/BioGRID) [PMID 27880917]; CTTN (BioGRID) [PMID 35271311]; CUL3 (BioGRID) [PMID 33187986]; CUL7 (BioGRID) [PMID 33187986]; CXADR (BioGRID) [PMID 34079125]; DBR1 (BioGRID) [PMID 33187986]; DCAF16 (IntAct/BioGRID) [PMID 28514442, 33187986, 33961781]; DCAF5 (BioGRID) [PMID 33187986].
TULP3 interacts with DCAF7 (BioGRID) [PMID 33187986]; DCTPP1 (BioGRID) [PMID 33187986]; DHPS (BioGRID) [PMID 33187986]; DICER1 (BioGRID) [PMID 33187986]; DIP2B (BioGRID) [PMID 33187986]; DIS3 (BioGRID) [PMID 33187986]; DNAJA3 (BioGRID) [PMID 33187986]; DNMBP (BioGRID) [PMID 33187986]; DNTTIP2 (IntAct/BioGRID) [PMID 23414517]; DOCK6 (BioGRID) [PMID 33187986]; DPH1 (IntAct/BioGRID) [PMID 28514442, 33961781]; DROSHA (IntAct/BioGRID) [PMID 23414517]; DST (IntAct/BioGRID) [PMID 23414517]; E2F1 (BIND) [PMID 12808131]; E2F6 (BioGRID) [PMID 33187986]; EEF2K (BioGRID) [PMID 33187986]; EIF2B3 (BioGRID) [PMID 33187986]; EIF2S2 (BioGRID) [PMID 33187986]; EP300 (BioGRID) [PMID 33187986]; ESRRG (IntAct/BioGRID) [PMID 23414517]; EXOC3 (IntAct/BioGRID) [PMID 27173435]; FAM120B (BioGRID) [PMID 33187986]; FLAD1 (BioGRID) [PMID 33187986]; FLII (BioGRID) [PMID 33187986]; FN3KRP (BioGRID) [PMID 33187986].
TULP3 interacts with FOXK1 (IntAct/BioGRID) [PMID 28514442, 33961781]; FOXK2 (IntAct/BioGRID) [PMID 27173435, 28514442, 33961781]; FTO (BioGRID) [PMID 33187986]; GCAT (BioGRID) [PMID 33187986]; GGPS1 (IntAct/BioGRID) [PMID 28514442, 33961781]; GJA1 (BioGRID) [PMID 34079125]; GLG1 (BioGRID) [PMID 33187986]; GNL1 (IntAct/BioGRID) [PMID 28514442, 33961781]; GPATCH2L (IntAct/BioGRID) [PMID 23414517]; GPC3 (BioGRID) [PMID 33187986]; GPC6 (BioGRID) [PMID 33187986]; GPRASP2 (BioGRID) [PMID 33187986]; GPS1 (BioGRID) [PMID 33187986]; GRB2 (BioGRID) [PMID 33187986]; GSE1 (IntAct/BioGRID) [PMID 23414517]; GTF2I (IntAct/BioGRID) [PMID 27173435]; GTF3C2 (BioGRID) [PMID 33187986]; GTPBP1 (BioGRID) [PMID 33187986]; GTSE1 (BioGRID) [PMID 33187986]; HAT1 (BioGRID) [PMID 33187986]; HBS1L (BioGRID) [PMID 33187986]; HDHD2 (BioGRID) [PMID 33187986]; HEXIM1 (BioGRID) [PMID 33187986]; HNRNPL (BioGRID) [PMID 28611215]; HRAS (IntAct/BioGRID) [PMID 30194290].
TULP3 interacts with HSF2BP (IntAct/BioGRID) [PMID 32296183]; HSPG2 (BioGRID) [PMID 33961781]; HYCC1 (BioGRID) [PMID 33187986]; IFT122 (IntAct/BioGRID) [PMID 27173435, 27932497, 28514442, 33187986, 33961781]; IFT140 (IntAct/BioGRID) [PMID 27173435, 27932497, 28514442, 33187986, 33961781]; IFT43 (IntAct/BioGRID) [PMID 27173435, 27932497, 28514442, 33187986, 33961781]; IFT74 (BioGRID) [PMID 33187986]; IFT81 (BioGRID) [PMID 33187986]; JMJD6 (IntAct/BioGRID) [PMID 28514442, 33187986, 33961781]; KANSL2 (IntAct/BioGRID) [PMID 28514442, 33961781]; KBTBD6 (BioGRID) [PMID 33187986]; KBTBD7 (IntAct/BioGRID) [PMID 28514442, 33187986, 33961781]; KCNK3 (IntAct) [PMID 36012204]; KIF3A (IntAct/BioGRID) [PMID 23414517]; KLF10 (IntAct/BioGRID) [PMID 23414517]; KLHL42 (IntAct/BioGRID) [PMID 28514442, 33961781]; KPNA1 (BioGRID) [PMID 33187986]; KRAS (IntAct/BioGRID) [PMID 30194290, 30639242, 34079125]; KRTAP10-1 (BioGRID) [PMID 25416956]; KRTAP10-5 (IntAct/BioGRID) [PMID 25416956]; KRTAP10-7 (IntAct/BioGRID) [PMID 25416956]; LAMP1 (IntAct/BioGRID) [PMID 29568061, 34079125]; LAMP3 (BioGRID) [PMID 34079125]; LANCL1 (BioGRID) [PMID 33187986]; LARP7 (BioGRID) [PMID 33187986].
TULP3 interacts with LIMD1 (BioGRID) [PMID 33187986]; LOXL2 (BioGRID) [PMID 33961781]; LRCH1 (BioGRID) [PMID 33187986]; LRCH2 (BioGRID) [PMID 33187986]; LRCH3 (BioGRID) [PMID 33187986]; LRRFIP1 (BioGRID) [PMID 33187986]; LYN (BioGRID) [PMID 34079125]; LYSMD1 (IntAct/BioGRID) [PMID 28514442, 33187986, 33961781]; MAEA (BioGRID) [PMID 33187986]; MAGEA6 (IntAct/BioGRID) [PMID 25416956, 31515488, 32296183]; MAP3K5 (IntAct/BioGRID) [PMID 23414517]; MAPK1 (BioGRID) [PMID 33187986, 33961781]; MAPK3 (IntAct/BioGRID) [PMID 28514442, 33187986, 33961781]; MAPK9 (IntAct/BioGRID) [PMID 28514442, 33961781]; MAST3 (BioGRID) [PMID 33187986]; MAX (BIND/BioGRID) [PMID 12808131, 33187986]; MBTD1 (IntAct/BioGRID) [PMID 23414517]; MCRS1 (IntAct/BioGRID) [PMID 28514442, 33187986, 33961781]; MEF2C (BioGRID) [PMID 33187986]; MEPCE (BioGRID) [PMID 33187986]; MGA (IntAct/BioGRID) [PMID 23414517]; MKRN2 (BioGRID) [PMID 32460013]; MLLT3 (BioGRID) [PMID 33187986]; MORF4L1 (IntAct/BioGRID) [PMID 23414517]; MRPS17 (BioGRID) [PMID 33187986].
TULP3 interacts with MRPS18B (BioGRID) [PMID 33187986]; MRPS23 (BioGRID) [PMID 33187986]; MRPS25 (BioGRID) [PMID 33187986]; MRPS31 (BioGRID) [PMID 33187986]; MRPS35 (BioGRID) [PMID 33187986]; MRPS5 (BioGRID) [PMID 33187986]; MRPS7 (BioGRID) [PMID 33187986]; MRPS9 (BioGRID) [PMID 33187986]; MTHFR (BioGRID) [PMID 33187986]; MTMR3 (IntAct/BioGRID) [PMID 28514442, 33961781]; MYBPC2 (IntAct/BioGRID) [PMID 23414517]; MYC (BIND) [PMID 12808131]; MYH3 (IntAct/BioGRID) [PMID 23414517]; MYH7 (IntAct/BioGRID) [PMID 23414517]; MYO18B (IntAct/BioGRID) [PMID 23414517]; NAA10 (BioGRID) [PMID 33187986]; NAF1 (BioGRID) [PMID 33187986]; NCOR1 (IntAct/BioGRID) [PMID 23414517]; NDEL1 (BioGRID) [PMID 33187986]; NEB (IntAct/BioGRID) [PMID 23414517]; NEDD8 (BioGRID) [PMID 33187986]; NFE2L1 (IntAct/BioGRID) [PMID 23414517]; NHSL1 (BioGRID) [PMID 33187986]; NOB1 (BioGRID) [PMID 33187986]; NOSTRIN (IntAct/BioGRID) [PMID 23414517].
TULP3 interacts with NRAS (IntAct/BioGRID) [PMID 30194290]; NRIP1 (IntAct/BioGRID) [PMID 23414517]; NT5DC2 (BioGRID) [PMID 33187986]; NUMB (IntAct/BioGRID) [PMID 28514442, 33187986, 33961781]; NUMBL (BioGRID) [PMID 33187986]; OBSL1 (IntAct/BioGRID) [PMID 28514442, 33187986, 33961781]; OCLN (BioGRID) [PMID 34079125]; PAF1 (IntAct/BioGRID) [PMID 23414517]; PARN (IntAct/BioGRID) [PMID 28514442, 33961781]; PCGF6 (IntAct/BioGRID) [PMID 23414517]; PCM1 (BioGRID) [PMID 32062451]; PDCD2L (BioGRID) [PMID 33187986]; PDCL (BioGRID) [PMID 33187986]; PDE4DIP (IntAct/BioGRID) [PMID 23414517, 33187986]; PDK3 (BioGRID) [PMID 33187986]; PDLIM5 (IntAct/BioGRID) [PMID 28514442, 33961781]; PHAX (IntAct/BioGRID) [PMID 23414517]; PHF6 (BioGRID) [PMID 33187986]; PHF8 (BioGRID) [PMID 33187986]; PHKA1 (BioGRID) [PMID 33187986]; PHKA2 (BioGRID) [PMID 33187986]; PHKB (IntAct/BioGRID) [PMID 28514442, 33961781]; PIP4K2A (BioGRID) [PMID 33187986]; PIP4K2B (IntAct/BioGRID) [PMID 28514442, 33187986]; PIP4K2C (IntAct/BioGRID) [PMID 28514442, 33187986, 33961781].
TULP3 interacts with PJA2 (BioGRID) [PMID 33187986]; PKN2 (BioGRID) [PMID 33187986]; PM20D2 (BioGRID) [PMID 33187986]; PML (IntAct/BioGRID) [PMID 28514442, 33187986, 33961781]; PNPO (BioGRID) [PMID 33187986]; POLD3 (BioGRID) [PMID 33187986]; PPFIA1 (BioGRID) [PMID 33187986]; PPFIA3 (BioGRID) [PMID 33187986]; PPM1G (BioGRID) [PMID 33187986]; PPP1R12A (IntAct/BioGRID) [PMID 28514442, 33961781]; PPP1R15B (BioGRID) [PMID 33187986]; PPP2R2D (BioGRID) [PMID 33187986]; PPP6R2 (BioGRID) [PMID 33187986]; PPP6R3 (BioGRID) [PMID 33187986]; PRKAA1 (BioGRID) [PMID 33187986]; PRKAG1 (BioGRID) [PMID 33187986]; PRKAR1A (IntAct/BioGRID) [PMID 23414517, 33187986]; PSMD10 (BioGRID) [PMID 33187986]; PSTPIP1 (IntAct/BioGRID) [PMID 25416956, 32296183]; PTPRA (BioGRID) [PMID 32062451]; RAB11FIP5 (BioGRID) [PMID 33187986]; RAB2A (BioGRID) [PMID 34079125]; RAB35 (BioGRID) [PMID 34079125]; RAB3GAP1 (BioGRID) [PMID 33187986]; RAB3GAP2 (BioGRID) [PMID 33187986].
TULP3 interacts with RAB5C (BioGRID) [PMID 34079125]; RAD18 (IntAct/BioGRID) [PMID 28514442, 33187986, 33961781]; RAD54L2 (BioGRID) [PMID 33187986]; RALB (IntAct/BioGRID) [PMID 27173435]; RANBP10 (BioGRID) [PMID 33187986]; RBM4 (BioGRID) [PMID 33187986]; RCOR3 (IntAct/BioGRID) [PMID 23414517]; RET (BioGRID) [PMID 32062451]; RFC3 (BioGRID) [PMID 33187986]; RGL1 (BioGRID) [PMID 33961781]; RHOB (BioGRID) [PMID 31871319, 34079125]; RHOJ (BioGRID) [PMID 31871319]; RIGI (BioGRID) [PMID 32513696]; RING1 (BioGRID) [PMID 33187986]; RIOK3 (IntAct/BioGRID) [PMID 23414517, 33187986]; RNF10 (IntAct/BioGRID) [PMID 23414517]; RNF138 (IntAct/BioGRID) [PMID 28514442, 33187986, 33961781]; RNF25 (BioGRID) [PMID 33187986]; ROPN1 (IntAct/BioGRID) [PMID 25416956]; RYR1 (IntAct/BioGRID) [PMID 23414517]; SARS2 (BioGRID) [PMID 33187986]; SBF1 (BioGRID) [PMID 33187986]; SDHB (BioGRID) [PMID 33187986]; SEC22B (IntAct/BioGRID) [PMID 30021884]; SENP7 (BioGRID) [PMID 33187986].
TULP3 interacts with SERPINB6 (BioGRID) [PMID 33187986]; SH3GL1 (BioGRID) [PMID 33187986]; SIRT1 (IntAct/BioGRID) [PMID 23382074, 28514442, 33187986, 33961781]; SLAIN1 (BioGRID) [PMID 33187986]; SLAIN2 (IntAct/BioGRID) [PMID 23414517, 33187986]; SLBP (BioGRID) [PMID 33187986]; SMN1 (BioGRID) [PMID 33187986]; SMN2 (BioGRID) [PMID 33187986]; SNX33 (BioGRID) [PMID 33187986]; SORBS3 (BioGRID) [PMID 33187986]; SPTB (IntAct/BioGRID) [PMID 23414517]; SRGAP2 (BioGRID) [PMID 33187986]; SRP72 (IntAct/BioGRID) [PMID 23414517]; STRIP1 (BioGRID) [PMID 33187986]; STRN (BioGRID) [PMID 33187986]; STRN4 (BioGRID) [PMID 33187986]; STT3A (BioGRID) [PMID 33187986]; TAF1 (BIND) [PMID 12808131]; TARS2 (BioGRID) [PMID 33187986]; TBL1XR1 (BioGRID) [PMID 33187986]; TCEA1 (BioGRID) [PMID 33187986]; TCF25 (BioGRID) [PMID 33187986]; TELO2 (BioGRID) [PMID 33187986]; TFB1M (BioGRID) [PMID 33187986]; THNSL1 (IntAct/BioGRID) [PMID 28514442].
TULP3 interacts with THOC3 (BioGRID) [PMID 33187986]; TINAGL1 (BioGRID) [PMID 33961781]; TLK2 (BioGRID) [PMID 33187986]; TMEM33 (BioGRID) [PMID 33187986]; TMLHE (BioGRID) [PMID 33187986]; TNNT1 (IntAct/BioGRID) [PMID 23414517]; TNNT3 (IntAct/BioGRID) [PMID 23414517]; TONSL (BioGRID) [PMID 33187986]; TRIM50 (BioGRID) [PMID 33187986]; TRIP4 (BioGRID) [PMID 33187986]; TTC21B (IntAct/BioGRID) [PMID 27173435, 27932497, 28514442, 33187986, 33961781]; TTC4 (BioGRID) [PMID 33187986]; TTN (BioGRID) [PMID 33187986]; TUB (IntAct/BioGRID) [PMID 28514442, 33961781]; TUBD1 (BioGRID) [PMID 33187986]; TUBE1 (BioGRID) [PMID 33187986]; TULP1 (BioGRID) [PMID 33187986]; TXNDC5 (BioGRID) [PMID 33187986]; UBE2R2 (BioGRID) [PMID 33187986]; UBR5 (BioGRID) [PMID 33187986]; UBXN7 (BioGRID) [PMID 33187986]; USP11 (BioGRID) [PMID 33187986]; USP47 (BioGRID) [PMID 33187986]; USP7 (IntAct/BioGRID) [PMID 28514442, 33961781]; WAPL (IntAct/BioGRID) [PMID 28514442, 33961781].
TULP3 interacts with WDR19 (IntAct/BioGRID) [PMID 27173435, 27932497, 28514442, 33187986, 33961781]; WDR35 (IntAct/BioGRID) [PMID 27173435, 28514442, 33187986, 33961781]; WDR48 (BioGRID) [PMID 33187986]; WDR73 (BioGRID) [PMID 33187986]; WNK1 (IntAct/BioGRID) [PMID 23414517]; ZBED1 (BioGRID) [PMID 33187986]; ZFAT (IntAct/BioGRID) [PMID 23414517]; ZFPL1 (BioGRID) [PMID 34079125]; ZNF160 (IntAct/BioGRID) [PMID 23414517]; ZNF24 (BioGRID) [PMID 33187986]; ZNF292 (BioGRID) [PMID 33187986]; ZNF462 (IntAct/BioGRID) [PMID 23414517]; ZNF619 (IntAct/BioGRID) [PMID 23414517]; ZNF793 (IntAct/BioGRID) [PMID 23414517]; ZNF835 (IntAct/BioGRID) [PMID 23414517]; ZNG1C (BioGRID) [PMID 33187986]; ZSCAN23 (IntAct/BioGRID) [PMID 23414517, 33187986].